GO term: CCR chemokine receptor binding
Species: Homo sapiens
Database: Gene Ontology annotations
Description: Binding to a CCR chemokine receptor.
Identifier: GO:0048020
Synonyms: beta chemokine receptor binding
Parent terms: is a chemokine receptor binding
Child terms with annotated genes: CCR1 chemokine receptor binding (6); CCR2 chemokine receptor binding (5); CCR3 chemokine receptor binding (5); CCR4 chemokine receptor binding (1); CCR5 chemokine receptor binding (7); CCR6 chemokine receptor binding (10); CCR7 chemokine receptor binding (2); CCR10 chemokine receptor binding (3)
Aspect: molecular function
Evidence codes: IBA biological aspect of ancestor; IPI physical interaction

Genes annotated directly (2):
- CCRL2 (C-C motif chemokine receptor like 2): enables, IPI with CCL19 PMID:20002784
- CCL19 (C-C motif chemokine ligand 19): enables, IPI with CCRL2 PMID:20002784; IBA

Genes annotated directly: enables, IBA (24):
- CCL4 (C-C motif chemokine ligand 4)
- CCL13 (C-C motif chemokine ligand 13)
- CCL8 (C-C motif chemokine ligand 8)
- CCL11 (C-C motif chemokine ligand 11)
- CCL15 (C-C motif chemokine ligand 15)
- CCL26 (C-C motif chemokine ligand 26)
- CCL3L1 (C-C motif chemokine ligand 3 like 1)
- XCL1 (X-C motif chemokine ligand 1)
- CCL3 (C-C motif chemokine ligand 3)
- CCL1 (C-C motif chemokine ligand 1)
- CCL24 (C-C motif chemokine ligand 24)
- CCL14 (C-C motif chemokine ligand 14)
- CCL7 (C-C motif chemokine ligand 7)
- CCL4L1 (C-C motif chemokine ligand 4 like 1)
- CCL18 (C-C motif chemokine ligand 18)
- XCL2 (X-C motif chemokine ligand 2)
- CCL22 (C-C motif chemokine ligand 22)
- CCL23 (C-C motif chemokine ligand 23)
- CCL25 (C-C motif chemokine ligand 25)
- CCL16 (C-C motif chemokine ligand 16)
- CX3CL1 (C-X3-C motif chemokine ligand 1)
- CCL21 (C-C motif chemokine ligand 21)
- CCL5 (C-C motif chemokine ligand 5)
- CCL2 (C-C motif chemokine ligand 2)

Further genes annotated to more specific terms (21):
CCL20, CCL27, CCR2, CNIH4, CREB3, CXCL13, DEFB1, DEFB103A, DEFB106A, DEFB109B, DEFB110, DEFB114, DEFB130A, DEFB130B, DEFB133, DEFB4A, JAK1, MSMP, NARS1, NES, STAT3
